# N-acetyl-L-aspartate-L-glutamate ligase activity

Organism: Canis lupus familiaris
Source: Gene Ontology annotations
Aspect: molecular function
Evidence codes: IBA biological aspect of ancestor; IEA electronic annotation

Catalysis of the reaction: ATP + N-acetyl-L-aspartate + L-glutamate = ADP + phosphate + N-acetylaspartyl-glutamate.

Genes annotated directly (3):
- RIMKLA (ribosomal modification protein rimK like family member A): enables, IBA; IEA
- RIMKLB (ribosomal modification protein rimK like family member B): enables, IBA; IEA
- LOC119869240 (beta-citrylglutamate synthase B-like): enables, IBA; IEA

Identifier: GO:0072590
Parent terms: is a ligase activity, forming carbon-nitrogen bonds
